# Blood_platelet (part 1 of 2)

Organism: Homo sapiens
Source: Enrichr library Jensen TISSUES
Set type: genes or proteins expressed in a tissue or cell type
Resource: http://tissues.jensenlab.org/

Genes (5578):
A1BG, A2M, AACS, AAMDC, AARS1, AASDHPPT, ABAT, ABCA13, ABCA3, ABCA4, ABCB1, ABCB10, ABCB7, ABCB8, ABCB9, ABCC1, ABCC10, ABCC12, ABCC3, ABCC4, ABCC5, ABCC6, ABCC8, ABCC9, ABCD1,
ABCD3, ABCD4, ABCE1, ABCF1, ABCG2, ABHD10, ABHD11, ABHD12, ABHD14A-ACY1, ABHD14B, ABHD15, ABHD16A, ABHD17A, ABHD17B, ABHD3, ABI1, ABI2, ABLIM1, ABLIM2, ABLIM3, ABRACL, ABRAXAS2, ABTB3, ACAA1, ACAA2,
ACACA, ACAD8, ACAD9, ACADM, ACADS, ACADSB, ACADVL, ACAP1, ACAP2, ACAT1, ACAT2, ACBD3, ACCS, ACE, ACIN1, ACLY, ACO1, ACO2, ACOT1, ACOT11, ACOT13, ACOT2, ACOT7, ACOT8, ACOT9,
ACOX1, ACOX2, ACP1, ACP2, ACSBG1, ACSBG2, ACSF2, ACSF3, ACSL1, ACSL3, ACSL4, ACSL5, ACSL6, ACSM5, ACSS1, ACSS2, ACTA1, ACTA2, ACTB, ACTBL2, ACTC1, ACTG1, ACTG2, ACTL6A, ACTN1,
ACTN2, ACTN4, ACTR10, ACTR1A, ACTR1B, ACTR2, ACTR3, ACTR3B, ACTR3C, ACTRT1, ACVR1, ACY1, ACYP1, ACYP2, ADA2, ADAM10, ADAM17, ADAMDEC1, ADAMTS1, ADAMTS16, ADARB1, ADARB2, ADCY2, ADCY4, ADCY5,
ADCY6, ADCY7, ADD1, ADD2, ADD3, ADGRA3, ADGRF3, ADGRG1, ADH5, ADH7, ADI1, ADISSP, ADK, ADO, ADPGK, ADPRH, ADPRS, ADRA2A, ADRM1, ADSL, ADSS1, ADSS2, AFF3, AFG2A, AFG3L2,
AFTPH, AGA, AGAP2, AGFG1, AGK, AGL, AGO1, AGO2, AGO4, AGPAT1, AGPAT2, AGPAT3, AGPAT5, AGPS, AGTRAP, AHCTF1, AHCY, AHCYL1, AHCYL2, AHNAK, AHSA1, AHSG, AIDA, AIFM1, AIG1,
AIMP1, AIMP2, AIP, AK1, AK2, AK3, AK5, AK9, AKAP13, AKAP19, AKAP6, AKAP9, AKNA, AKR1A1, AKR1B1, AKR1B15, AKR1E2, AKR7A2, AKR7A3, AKT1, AKT2, AKT3, ALAD, ALB, ALCAM,
ALDH16A1, ALDH18A1, ALDH1A1, ALDH1A2, ALDH1A3, ALDH1B1, ALDH2, ALDH3A2, ALDH4A1, ALDH5A1, ALDH6A1, ALDH7A1, ALDH9A1, ALDOA, ALDOB, ALDOC, ALG1, ALG10, ALG10B, ALG5, ALKBH8, ALMS1, ALOX12, ALOX5AP, ALPK1,
ALYREF, AMBP, AMN1, AMPD1, AMPD2, AMPD3, AMPH, AMY2A, AMY2B, ANAPC2, ANGPT1, ANK1, ANK2, ANK3, ANKEF1, ANKFY1, ANKK1, ANKMY2, ANKRD12, ANKRD13A, ANKRD20A1, ANKRD20A2P, ANKRD20A4P, ANKRD26, ANKRD27,
ANKRD28, ANKRD34C, ANKRD35, ANKRD44, ANKRD54, ANKRD7, ANKS1A, ANO10, ANO6, ANP32A, ANP32B, ANP32E, ANXA1, ANXA11, ANXA13, ANXA2, ANXA3, ANXA4, ANXA5, ANXA6, ANXA7, ANXA8, ANXA8L1, AP1B1, AP1G1,
AP1G2, AP1M1, AP1M2, AP1S1, AP1S2, AP1S3, AP2A1, AP2A2, AP2B1, AP2M1, AP2S1, AP3B1, AP3B2, AP3D1, AP3M1, AP3M2, AP3S1, AP3S2, AP4B1, AP4E1, AP4M1, AP4S1, AP5M1, APAF1, APBB1,
APBB1IP, APC2, APCS, APEH, APEX1, APH1B, API5, APIP, APLP2, APMAP, APOA1, APOA4, APOB, APOBEC3C, APOBEC3D, APOBEC3F, APOBEC3G, APOBR, APOC1, APOC3, APOD, APOE, APOH, APOL3, APOO,
APOOL, APP, APPL1, APPL2, APRT, AQP1, AR, ARAF, ARAP1, ARAP3, ARB2A, ARCN1, ARF1, ARF3, ARF4, ARF5, ARF6, ARFGAP1, ARFGAP2, ARFGAP3, ARFGEF1, ARFGEF2, ARFGEF3, ARFIP1, ARFIP2,
ARFRP1, ARHGAP1, ARHGAP10, ARHGAP15, ARHGAP17, ARHGAP18, ARHGAP21, ARHGAP25, ARHGAP28, ARHGAP35, ARHGAP4, ARHGAP42, ARHGAP44, ARHGAP45, ARHGAP6, ARHGAP9, ARHGDIA, ARHGDIB, ARHGDIG, ARHGEF1, ARHGEF12, ARHGEF2, ARHGEF25, ARHGEF3, ARHGEF6,
ARHGEF7, ARID5B, ARIH2, ARL1, ARL11, ARL17B, ARL2, ARL3, ARL5A, ARL5B, ARL5C, ARL6IP1, ARL6IP5, ARL8A, ARL8B, ARMC1, ARMC10, ARMC6, ARMC8, ARMCX3, ARMCX5, ARMH3, ARPC1A, ARPC2, ARPC3,
ARPC4, ARPC5, ARPC5L, ARPIN, ARPP19, ARRB1, ARRB2, ARRDC1, ARSA, ARSB, ART4, ASAH1, ASAP1, ASAP2, ASB14, ASCC1, ASCC3, ASH1L, ASL, ASMTL, ASPH, ASPM, ASPSCR1, ASRGL1, ATAD1,
ATAD3A, ATAD3B, ATAD3C, ATCAY, ATE1, ATG16L1, ATG16L2, ATG2B, ATG3, ATG4B, ATG5, ATG7, ATG9A, ATIC, ATL1, ATL2, ATL3, ATOX1, ATP11A, ATP11B, ATP11C, ATP12A, ATP13A1, ATP1A1, ATP1A2,
ATP1A3, ATP1A4, ATP1B3, ATP2A1, ATP2A2, ATP2A3, ATP2B1, ATP2B2, ATP2B3, ATP2B4, ATP2C1, ATP2C2, ATP4A, ATP5F1A, ATP5F1B, ATP5F1C, ATP5F1D, ATP5F1E, ATP5F1EP2, ATP5IF1, ATP5MC1, ATP5MC2, ATP5MC3, ATP5ME, ATP5MF,
ATP5MG, ATP5MJ, ATP5MK, ATP5PB, ATP5PD, ATP5PF, ATP5PO, ATP6AP1, ATP6AP2, ATP6V0A1, ATP6V0A2, ATP6V0A4, ATP6V0C, ATP6V0D1, ATP6V1A, ATP6V1B1, ATP6V1B2, ATP6V1C1, ATP6V1C2, ATP6V1D, ATP6V1E1, ATP6V1F, ATP6V1G1, ATP6V1G2, ATP6V1H,
ATP7A, ATP7B, ATP8A1, ATP8A2, ATP8B2, ATP8B4, ATP9A, ATPAF1, ATPSCKMT, ATRIP, ATXN10, ATXN2L, ATXN3, AUH, AUP1, AUTS2, AVEN, AVIL, AVL9, AWAT1, AXIN1, AZGP1, AZU1, B2M, B3GAT3,
B3GNT1, B4GALNT4, B4GALT1, B4GALT5, BABAM1, BABAM2, BAD, BAG2, BAG5, BAG6, BAK1, BANF1, BANK1, BARD1, BASP1, BAX, BAZ2B, BBC3, BBS9, BCAP29, BCAP31, BCAS3, BCAT1, BCAT2, BCHE,
BCKDK, BCL10, BCL2, BCL2L1, BCL2L13, BCL2L14, BCL3, BCR, BCS1L, BDH1, BDNF, BDP1, BECN1, BET1, BET1L, BFSP1, BGN, BHLHE22, BICD1, BICD2, BID, BIN1, BIN2, BIRC2, BIRC3,
BIRC7, BIVM, BKGD, BLK, BLMH, BLOC1S1, BLOC1S2, BLOC1S3, BLOC1S4, BLOC1S5, BLTP1, BLVRA, BLVRB, BMERB1, BMP15, BMP2K, BMPR2, BNIP1, BNIP2, BOD1L1, BOLA2, BOLA2B, BOLA3, BORCS6, BORCS7,
BPGM, BPI, BPNT1, BPNT2, BRAF, BRAP, BRAT1, BRCC3, BRI3BP, BROX, BSDC1, BSG, BSN, BSPRY, BTBD7, BTD, BTF3, BTF3L4, BTK, BTN3A1, BTN3A2, BTN3A3, BUB1B, BUB3, BZW1,
BZW2, C11orf68, C16orf54, C17orf75, C19orf12, C19orf25, C19orf33, C1orf116, C1orf198, C1orf50, C1QBP, C1QC, C1QTNF9, C1QTNF9B, C2, C22orf23, C2CD2L, C2CD5, C2orf15, C2orf68, C2orf76, C3, C4A, C4B, C4BPA,
C4orf33, C5, C5orf34, C6, C6orf120, C6orf132, C6orf47, C6orf89, C7orf25, C8G, C8orf34, C8orf58, C8orf82, C9, CA1, CA13, CA2, CAB39, CAB39L, CACFD1, CACNA1C, CACNA1E, CACNG6, CACYBP, CAD,
CADPS, CALCOCO1, CALD1, CALHM5, CALM1, CALM2, CALM3, CALML3, CALML5, CALR, CALU, CAMK1, CAMK1D, CAMK2A, CAMK2D, CAMK2G, CAMKK2, CAMLG, CAMP, CAND1, CAND2, CANX, CAP1, CAP2, CAPG,
CAPN1, CAPN2, CAPN3, CAPN7, CAPN8, CAPN9, CAPNS1, CAPRIN1, CAPZA1, CAPZA2, CAPZB, CARD11, CARD16, CARD19, CARHSP1, CARMIL1, CARS1, CARS2, CASK, CASP1, CASP14, CASP3, CASP4, CASP6, CASP8,
CASP9, CASQ1, CASS4, CAST, CAT, CATSPERB, CAVIN2, CBFB, CBL, CBLB, CBR1, CBR3, CBR4, CBX1, CBX3, CBX8, CC2D1A, CC2D1B, CCDC121, CCDC124, CCDC14, CCDC141, CCDC146, CCDC149, CCDC150,
CCDC154, CCDC175, CCDC181, CCDC183, CCDC186, CCDC191, CCDC22, CCDC25, CCDC40, CCDC43, CCDC47, CCDC51, CCDC57, CCDC6, CCDC62, CCDC66, CCDC70, CCDC83, CCDC87, CCDC88A, CCDC88B, CCDC88C, CCDC9, CCDC90B, CCDC91,
CCDC93, CCHCR1, CCL13, CCL17, CCL24, CCL5, CCM2, CCN2, CCNA1, CCND3, CCNDBP1, CCNY, CCNYL1, CCS, CCT2, CCT3, CCT4, CCT5, CCT6A, CCT6B, CCT7, CCT8, CCZ1, CCZ1B, CD109,
CD151, CD2, CD226, CD247, CD274, CD2AP, CD302, CD34, CD36, CD38, CD3D, CD40, CD40LG, CD44, CD46, CD47, CD55, CD58, CD59, CD63, CD68, CD69, CD74, CD82, CD84,
CD9, CD93, CD96, CD99, CD99L2, CDC14B, CDC16, CDC20B, CDC23, CDC37, CDC42, CDC42BPA, CDC42BPB, CDC42BPG, CDC42SE2, CDC50A, CDC50B, CDC5L, CDC73, CDCP1, CDH2, CDIPT, CDK11A, CDK12, CDK13,
CDK14, CDK15, CDK16, CDK17, CDK18, CDK19, CDK2, CDK20, CDK4, CDK5, CDK5RAP3, CDK6, CDK9, CDKL1, CDKL2, CDKL3, CDKL5, CDKN1A, CDKN2D, CDS1, CDS2, CDV3, CDYL2, CEACAM1, CEACAM5,
CEACAM8, CECR2, CEL, CELF1, CELF2, CELSR2, CEMIP2, CENPI, CEP131, CEP162, CEP164, CEP170, CEP192, CEP20, CEP250, CEP290, CEP41, CEP44, CEP63, CEP72, CEP76, CEP83, CERCAM, CERS2, CERT1,
CFAP251, CFAP36, CFAP44, CFAP52, CFAP53, CFAP54, CFAP58, CFB, CFH, CFHR1, CFHR2, CFHR3, CFHR5, CFL1, CFL2, CFTR, CH25H, CHAT, CHCHD2, CHCHD3, CHCHD4, CHD1, CHD4, CHI3L1, CHID1,
CHM, CHMP1A, CHMP2A, CHMP2B, CHMP3, CHMP4B, CHMP5, CHMP6, CHMP7, CHORDC1, CHP1, CHPF, CHRNE, CHST10, CHST12, CHST15, CHUK, CIAO1, CIAO2A, CIAPIN1, CIITA, CILK1, CIRBP, CIROZ, CISD1,
CISD2, CIT, CKAP2L, CKAP4, CKAP5, CKMT1A, CKMT1B, CKMT2, CLASP1, CLASP2, CLC, CLCC1, CLCN3, CLCN4, CLCN5, CLCN7, CLDN3, CLDN4, CLDN5, CLDN6, CLDN9, CLEC11A, CLEC16A, CLEC1B, CLEC2L,
CLEC4M, CLGN, CLIC1, CLIC2, CLIC4, CLIC5, CLIC6, CLINT1, CLIP1, CLIP2, CLIP4, CLN6, CLNS1A, CLPB, CLPP, CLPTM1, CLPTM1L, CLTA, CLTB, CLTC, CLU, CLYBL, CMC1, CMIP, CMKLR2,
CMPK1, CMSS1, CMTM1, CMTM3, CMTM5, CMTM6, CMTM7, CMYA5, CNDP2, CNGA2, CNGB1, CNIH4, CNN2, CNN3, CNOT1, CNOT10, CNOT11, CNOT3, CNOT4, CNOT7, CNOT9, CNP, CNPY2, CNPY3, CNRIP1,
CNST, CNTLN, CNTN3, CNTN4, CNTNAP4, COA3, COASY, COG1, COG2, COG3, COG4, COG5, COG6, COG7, COG8, COL11A1, COL4A1, COL4A5, COLEC12, COLGALT1, COMMD1, COMMD10, COMMD2, COMMD3, COMMD4,
COMMD5, COMMD7, COMMD8, COMMD9, COMT, COMTD1, COPA, COPB1, COPB2, COPE, COPG1, COPG2, COPS2, COPS3, COPS4, COPS5, COPS6, COPS7A, COPS7B, COPS8, COPZ1, COQ9, CORO1A, CORO1B, CORO1C,
CORO2B, CORO6, CORO7-PAM16, COTL1, COX17, COX20, COX4I1, COX5A, COX5B, COX6A1, COX6A1P2, COX6B1, COX6C, COX7A2, COX7A2L, COX7B, COX7C, COXFA4, CP, CPA2, CPA5, CPAP, CPNE1, CPNE2, CPNE3,
CPNE4, CPNE5, CPNE6, CPNE7, CPNE8, CPNE9, CPO, CPOX, CPPED1, CPT1A, CPT1B, CPT2, CRACD, CRACR2A, CRADD, CRAT, CRBN, CREB1, CREB3L4, CREBBP, CRELD1, CREM, CRIP1, CRIP2, CRISP2,
CRISP3, CRK, CRKL, CRLF3, CRMP1, CROCC, CRTAP, CRTC2, CRY1, CRYBG1, CRYBG3, CRYL1, CRYZ, CRYZL1, CS, CSAD, CSDE1, CSE1L, CSK, CSNK1A1, CSNK1A1L, CSNK1G1, CSNK1G2, CSNK1G3, CSNK2A1,
CSNK2A2, CSNK2B, CSRP1, CST3, CSTA, CSTB, CTAGE1, CTAGE4, CTAGE8, CTAGE9, CTBP1, CTBP2, CTDSP1, CTDSPL, CTIF, CTNNA1, CTNNB1, CTNNBL1, CTNND1, CTPS1, CTPS2, CTSA, CTSB, CTSC, CTSD,
CTSG, CTSH, CTSS, CTSW, CTSZ, CTTN, CTTNBP2NL, CUL1, CUL2, CUL3, CUL4A, CUL4B, CUL5, CUL7, CUTA, CWC25, CXCL1, CXCL12, CXCL2, CXCL3, CXCL5, CXCR4, CXorf38, CXXC1, CYB561D2,
CYB5A, CYB5B, CYB5R1, CYB5R3, CYBA, CYBB, CYBC1, CYBRD1, CYC1, CYCS, CYFIP1, CYFIP2, CYLD, CYP20A1, CYP2D6, CYP2W1, CYP3A4, CYP3A43, CYP4B1, CYRIA, CYRIB, CYSTM1, CYTH1, CYTH2, CYTH3,
CZIB, D2HGDH, DAAM1, DAAM2, DAB1, DAB2, DAD1, DAG1, DAP, DAPK1, DAPK2, DAPK3, DAPP1, DARS1, DARS2, DAZAP1, DBF4B, DBI, DBN1, DBNL, DBT, DCAF7, DCAKD, DCD, DCDC1,
DCK, DCPH1, DCPS, DCTD, DCTN1, DCTN2, DCTN3, DCTN4, DCTN5, DCTN6, DCUN1D1, DCUN1D2, DCXR, DDAH1, DDAH2, DDB1, DDC, DDHD2, DDI1, DDI2, DDOST, DDRGK1, DDT, DDTL, DDX1,
DDX17, DDX18, DDX19A, DDX19B, DDX39A, DDX39B, DDX3X, DDX3Y, DDX4, DDX46, DDX5, DDX51, DDX6, DECR1, DECR2, DEF6, DEFA1, DEFA1B, DEFA3, DEGS1, DEK, DENND10, DENND1B, DENND1C, DENND2C,
DENND3, DENND4A, DENND4C, DENR, DERA, DERL1, DERL2, DES, DET1, DGKA, DGKG, DGKI, DGKQ, DGKZ, DGLUCY, DGUOK, DHCR7, DHODH, DHRS1, DHRS12, DHRS4, DHRS4L2, DHRS7, DHRS7B, DHRS9,
DHX29, DHX30, DHX33, DHX8, DHX9, DIABLO, DIAPH1, DICER1, DIP2A, DIP2B, DIPK2A, DIS3L, DKC1, DKK2, DLAT, DLD, DLG1, DLG3, DLG4, DLGAP4, DLST, DMAC2L, DMD, DMPK, DMTN,
DMWD, DMXL1, DNAAF10, DNAH10, DNAH11, DNAH12, DNAH17, DNAH2, DNAH3, DNAH5, DNAH6, DNAH7, DNAH8, DNAH9, DNAI7, DNAJA1, DNAJA2, DNAJA4, DNAJB1, DNAJB11, DNAJB2, DNAJB6, DNAJB8, DNAJC10, DNAJC11,
DNAJC12, DNAJC13, DNAJC16, DNAJC19, DNAJC25, DNAJC25-GNG10, DNAJC3, DNAJC5, DNAJC7, DNAJC8, DNAJC9, DNASE1L1, DNHD1, DNM1, DNM1L, DNM2, DNM3, DNMBP, DNMT1, DNPEP, DNPH1, DOCK1, DOCK10, DOCK11, DOCK2,
DOCK3, DOCK4, DOCK5, DOCK6, DOCK7, DOCK8, DOCK9, DOK1, DOK2, DOK3, DOLPP1, DOP1B, DPAGT1, DPH6, DPM1, DPM3, DPP7, DPP9, DPY19L1, DPY30, DPYD, DPYSL2, DPYSL3, DPYSL5, DRG1,
DRG2, DSC1, DSE, DSG1, DSP, DST, DSTN, DTD1, DTNB, DTNBP1, DTX3, DTX3L, DTYMK, DUOX1, DUOX2, DUSP19, DUSP22, DUSP23, DUSP28, DUSP3, DUT, DYNC1H1, DYNC1I2, DYNC1LI1, DYNC1LI2,
DYNC2H1, DYNLL1, DYNLRB1, DYNLRB2, DYNLT5, DYRK1A, DYRK1B, DYRK4, DYSF, E7ENX8, EARS2, EBP, ECE1, ECH1, ECHDC1, ECHS1, ECI1, ECI2, ECM1, ECPAS, ECT2, EDC4, EDF1, EDIL3, EEA1,
EEF1A1, EEF1A2, EEF1B2, EEF1D, EEF1E1, EEF2, EEFSEC, EFCAB3, EFEMP1, EFHD1, EFHD2, EFL1, EFNB1, EFNB2, EFR3A, EFR3B, EFTUD2, EGF, EHBP1, EHBP1L1, EHD1, EHD2, EHD3, EHD4, EHHADH,
EI24, EIF1, EIF1AX, EIF1AY, EIF1B, EIF2A, EIF2AK2, EIF2B1, EIF2B2, EIF2B3, EIF2B4, EIF2B5, EIF2S1, EIF2S2, EIF2S3, EIF2S3B, EIF3A, EIF3B, EIF3C, EIF3CL, EIF3D, EIF3E, EIF3F, EIF3G, EIF3H,
EIF3I, EIF3J, EIF3K, EIF3L, EIF3M, EIF4A1, EIF4A2, EIF4A3, EIF4B, EIF4E, EIF4E1B, EIF4E2, EIF4EBP2, EIF4G1, EIF4G2, EIF4G3, EIF4H, EIF5, EIF5A, EIF5A2, EIF5B, EIF6, EIPR1, ELANE, ELAVL1,
ELAVL2, ELAVL3, ELAVL4, ELF1, ELMO1, ELMO2, ELMOD2, ELOB, ELOC, ELOVL1, ELOVL7, ELP1, ELP2, ELP3, EMC1, EMC10, EMC2, EMC3, EMC4, EMC6, EMC7, EMC8, EMD, EMILIN1, EMILIN2,
EML1, EML2, EML3, EML4, EML5, EML6, ENAH, ENDOD1, ENG, ENO1, ENO2, ENO3, ENOPH1, ENPP1, ENPP3, ENPP4, ENPP6, ENPP7, ENSA, ENTR1, EOGT, EP300, EPAS1, EPB41, EPB41L1,
EPB41L3, EPB42, EPDR1, EPHA1, EPHA2, EPHA3, EPHA5, EPHA6, EPHA7, EPHA8, EPHB1, EPHB2, EPHB3, EPHB4, EPHX1, EPHX2, EPN1, EPN3, EPPK1, EPRS1, EPS15, EPS15L1, EPS8L1, EPSTI1, EPX,
ERAP1, ERBIN, ERC1, ERC2, ERCC2, ERCC6, ERG28, ERGIC1, ERGIC3, ERH, ERLEC1, ERLIN1, ERLIN2, ERMP1, ERO1A, ERO1B, ERP29, ERP44, ESAM, ESD, ESF1, ESPNL, ESYT1, ESYT2, ETF1,
ETFA, ETFB, ETFDH, ETHE1, ETV5, EVI5L, EVL, EXOC1, EXOC2, EXOC3, EXOC3L1, EXOC3L2, EXOC3L4, EXOC4, EXOC5, EXOC6, EXOC6B, EXOC7, EXOC8, EXTL1, EXTL3, EYS, EZR, F11R, F13A1,
F13B, F2, F2R, F2RL3, F5, F8A1, F8A2, F8A3, FAAH2, FABP12, FABP5, FABP6, FADD, FAF1, FAF2, FAH, FAHD1, FAHD2A, FAHD2B, FAM110B, FAM111A, FAM111B, FAM114A2, FAM120A, FAM120B,
FAM13A, FAM13B, FAM13C, FAM151A, FAM162A, FAM167A, FAM174A, FAM177A1, FAM184A, FAM20B, FAM21D, FAM228B, FAM234A, FAM3A, FAM3C, FAM47A, FAM47B, FAM47C, FAM89B, FAM91A1, FAN1, FANCD2, FANCG, FANCI, FARSA,
FARSB, FASN, FASTKD4, FASTKD5, FBL, FBLN1, FBLN2, FBN1, FBP1, FBXL20, FBXL8, FBXO28, FBXO3, FBXO45, FBXO7, FBXW11, FBXW8, FCER1G, FCGR2A, FCGR2B, FCN1, FCRLB, FDFT1, FDPS, FDXR,
FECH, FEN1, FER, FER1L6, FERMT1, FERMT2, FERMT3, FES, FGA, FGB, FGD1, FGD2, FGD3, FGD4, FGFR1, FGFR1OP2, FGFR2, FGFR3, FGFR4, FGG, FGL1, FGR, FH, FHIP2A, FHIP2B,
FHIT, FHL1, FHL2, FHL3, FHOD1, FHOD3, FIBP, FIGNL1, FIP1L1, FIS1, FITM2, FKBP15, FKBP1A, FKBP1B, FKBP1C, FKBP2, FKBP3, FKBP4, FKBP5, FKBP8, FLAD1, FLG, FLG2, FLII, FLNA,
FLNB, FLNC, FLOT1, FLOT2, FLT1, FLT3, FLT4, FMN2, FMNL1, FMNL2, FMNL3, FMR1, FN1, FN3K, FN3KRP, FNBP1, FNBP1L, FNDC1, FNIP1, FNTA, FOCAD, FOSB, FOSL1, FOXL2, FRAS1,
FRK, FRMD4B, FRMD8, FRMPD4, FRY, FRYL, FSCN1, FSTL1, FTH1, FTL, FUBP1, FUBP3, FUCA1, FUCA2, FUNDC2, FUS, FUT8, FXN, FXR1, FXR2, FYB1, FYB2, FYCO1, FYN, G3BP1,
G3BP2, G6PD, GAA, GAB3, GABARAP, GABARAPL2, GABARAPL3, GABRE, GAK, GALE, GALK1, GALK2, GALM, GALNT1, GALNT10, GALNT13, GALNT18, GALNT2, GALNT5, GALNT6, GALT, GAMT, GANAB, GAP43, GAPDH,
GAPDHS, GAPVD1, GARS1, GART, GAS2L1, GAS7, GATA1, GATAD1, GATAD2A, GATC, GATD1, GATD3, GATM, GBE1, GBF1, GBP1, GBP2, GBP4, GC, GCA, GCC1, GCC2, GCDH, GCLC, GCLM,
GCN1, GCSAML, GCSH, GDAP1, GDF5, GDI1, GDI2, GDPD1, GET1, GET3, GET4, GFAP, GFM1, GFOD1, GFPT1, GFPT2, GFUS, GGA1, GGA2, GGA3, GGACT, GGCT, GGH, GGPS1, GGT1,
GGT2P, GHDC, GHITM, GID8, GIGYF2, GIMAP1, GIMAP4, GIMAP5, GIMAP7, GIN1, GIP, GIPC1, GIPC3, GIT1, GIT2, GK, GK2, GLA, GLB1, GLCE, GLDN, GLG1, GLIPR2, GLO1, GLOD4,
GLRX, GLRX3, GLRX5, GLS, GLS2, GLTP, GLUD1, GLUD2, GLUL, GLYCTK, GMDS, GMFB, GMFG, GMIP, GMPPA, GMPR, GMPR2, GMPS, GNA11, GNA12, GNA13, GNA14, GNA15, GNAI1, GNAI2,
GNAI3, GNAO1, GNAQ, GNAS, GNAT1, GNAT2, GNAT3, GNAZ, GNB1, GNB2, GNB3, GNB4, GNB5, GNG10, GNG11, GNG5, GNG5B, GNG7, GNGT1, GNL1, GNPAT, GNPDA1, GNPDA2, GNPNAT1, GNPTAB,
GNS, GOLGA1, GOLGA2, GOLGA3, GOLGA4, GOLGA5, GOLGA7, GOLGA7B, GOLGA8A, GOLGA8B, GOLGA8N, GOLGA8O, GOLGA8Q, GOLGB1, GOLIM4, GOLPH3, GOLPH3L, GOLT1B, GOPC, GORASP1, GORASP2, GOSR1, GOSR2, GOT1, GOT2,
GP1BA, GP1BB, GP5, GP6, GP9, GPC2, GPCPD1, GPD1L, GPD2, GPHRA, GPHRB, GPI, GPR108, GPR180, GPRIN3, GPS1, GPSM3, GPX1, GPX3, GPX4, GPX7, GRAMD4, GRAP2, GRB2, GRHPR,
GRIA3, GRID1, GRIK3, GRIK4, GRIPAP1, GRK2, GRK3, GRK4, GRK5, GRK6, GRM7, GRM8, GRN, GRPEL1, GSAP, GSDMA, GSDMB, GSDMD, GSK3A, GSK3B, GSN, GSPT1, GSPT2, GSR, GSS,
GSTK1, GSTM1, GSTM2, GSTM3, GSTM4, GSTM5, GSTO1, GSTP1, GSTT1, GSTT2, GSTT2B, GSTZ1, GTF2E2, GTF2H4, GTF3C1, GTPBP1, GTPBP2, GTPBP4, GTSF1L, GUCY1A1, GUCY1B1, GUCY2D, GUK1, GUSB, GYG1,
GYS1, GYS2, GZMA, GZMB, GZMH, H1-0, H1-1, H1-10, H1-2, H1-3, H1-4, H1-5, H1-6, H2AC1, H2AC11, H2AC12, H2AC13, H2AC14, H2AC15, H2AC16, H2AC17, H2AC18, H2AC19, H2AC20, H2AC21,
H2AC25, H2AC4, H2AC6, H2AC7, H2AC8, H2AX, H2AZ1, H2AZ2, H2BC1, H2BC10, H2BC11, H2BC12, H2BC13, H2BC14, H2BC15, H2BC17, H2BC18, H2BC21, H2BC26, H2BC3, H2BC4, H2BC5, H2BC6, H2BC7, H2BC8,
H2BC9, H3-3A, H3-3B, H3-4, H3-5, H3BQZ7, H3C1, H3C10, H3C11, H3C12, H3C13, H3C14, H3C15, H3C2, H3C3, H3C4, H3C6, H4C1, H4C11, H4C12, H4C13, H4C14, H4C15, H4C16, H4C2,
H4C3, H4C4, H4C5, H4C6, H4C8, H4C9, H7C1X1, HACD2, HACD3, HACD4, HACL2, HADH, HADHA, HADHB, HAGH, HAPLN1, HARS1, HARS2, HAS1, HAVCR1, HAVCR2, HBA1, HBA2, HBB, HBD,
HBE1, HBG1, HBG2, HBS1L, HBZ, HCK, HCLS1, HDAC1, HDAC2, HDAC4, HDAC5, HDAC6, HDDC2, HDDC3, HDGF, HDHD2, HDHD3, HDLBP, HEATR4, HEATR5A, HEATR5B, HEBP1, HEBP2, HECTD3, HECTD4,
HECW1, HECW2, HELLS, HERC1, HERC2, HERC4, HERC5, HERC6, HERPUD1, HEXA, HEXB, HGD, HGS, HHIP, HIBADH, HIBCH, HID1, HIF1AN, HIF3A, HIKESHI, HINT1, HINT2, HINT3, HIP1, HK1,
HK2, HK3, HKDC1, HLA-A, HLA-B, HLA-C, HLA-DPB1, HLA-DRB5, HLA-E, HLA-F, HLA-G, HM13, HMCN1, HMGB1, HMGB2, HMGCL, HMGCLL1, HMGN1, HMOX2, HNRNPA0, HNRNPA1, HNRNPA1L2, HNRNPA2B1, HNRNPA3, HNRNPAB,
HNRNPC, HNRNPCL1, HNRNPD, HNRNPDL, HNRNPF, HNRNPH1, HNRNPH2, HNRNPH3, HNRNPK, HNRNPL, HNRNPM, HNRNPR, HNRNPU, HNRNPUL2, HOMER2, HOOK2, HOOK3, HOXC10, HP1BP3, HPCA, HPCAL1, HPRT1, HPS1, HPS4, HPSE,
HPX, HRAS, HRG, HRNR, HS1BP3, HS2ST1, HS3ST3A1, HS3ST3B1, HSD17B10, HSD17B11, HSD17B12, HSD17B4, HSD17B8, HSDL1, HSDL2, HSP90AA1, HSP90AB1, HSP90B1, HSPA12B, HSPA1A, HSPA1B, HSPA1L, HSPA2, HSPA4, HSPA4L,
HSPA5, HSPA6, HSPA8, HSPA9, HSPB1, HSPD1, HSPE1, HSPH1, HTATIP2, HTR6, HTRA2, HTRA3, HTT, HUWE1, HYCC1, HYDIN, HYI, HYOU1, HYPK, I3L2F9, IAH1, IARS1, IARS2, IBA57, ICAM2,
IDE, IDH1, IDH2, IDH3A, IDH3B, IDH3G, IDI1, IDI2, IDO1, IER3IP1, IFI16, IFI35, IFIT1, IFIT1B, IFIT5, IFITM1, IFITM2, IFITM3, IFNG, IFT25, IFT27, IFT57, IGBP1, IGF2, IGF2BP1,
IGF2BP2, IGF2BP3, IGFBP2, IGFBP3, IKBIP, IKBKB, IKBKG, IL16, IL18, IL1RAPL1, IL23R, IL6ST, IL7, ILF2, ILF3, ILK, IMMT, IMPA1, IMPDH2, INA, INF2, ING5, INKA2, INO80D, INPP1,
INPP4B, INPP5A, INPP5B, INPP5D, INPP5F, INPP5K, INPPL1, INSL3, INTS3, INTS6L, INTU, IPO13, IPO4, IPO5, IPO7, IPO9, IQGAP1, IQGAP2, IQGAP3, IRAG1, IRAG2, IRAK4, IRF3, IRF7, IRGC,
IRGQ, IRS2, ISG15, ISG20, ISOC1, ISOC2, IST1, ISYNA1, ITCH, ITGA2, ITGA2B, ITGA4, ITGA5, ITGA6, ITGAE, ITGAL, ITGAM, ITGAV, ITGAX, ITGB1, ITGB1BP1, ITGB2, ITGB5, ITGB7, ITGB8,
ITIH1, ITIH2, ITIH3, ITPA, ITPKA, ITPKB, ITPR1, ITPR2, ITPR3, ITPRID2, ITSN1, ITSN2, IVD, JAGN1, JAK1, JAK2, JAK3, JAKMIP2, JAKMIP3, JAM3, JMJD6, JOSD2, JPT2, JUP, KALRN,
KANK2, KARS1, KASH5, KATNAL1, KATNB1, KATNIP, KCMF1, KCNA3, KCNAB1, KCNAB2, KCNH1, KCNH4, KCNH5, KCNJ12, KCNK15, KCNK6, KCNV2, KCTD10, KCTD12, KCTD13, KCTD7, KDELR1, KDELR2, KDM4B, KDM4D,
KDM5A, KDM5D, KDM8, KDR, KEL, KGD4, KHDRBS1, KHDRBS2, KHDRBS3, KHK, KHSRP, KIAA0513, KIAA0825, KIAA1191, KIAA1328, KIAA1755, KIAA2013, KIDINS220, KIF13A, KIF13B, KIF15, KIF16B, KIF18A, KIF1A, KIF1B,
KIF1C, KIF26B, KIF2A, KIF2B, KIF2C, KIF3A, KIF4B, KIF5A, KIF5B, KIF5C, KIF7, KIF9, KIN, KIT, KLC1, KLC2, KLC3, KLC4, KLHDC3, KLHL11, KLHL2, KMT5B, KNG1, KNTC1, KPLCE,
KPNA1, KPNA3, KPNA4, KPNA5, KPNA6, KPNB1, KPRP, KRAS, KRT1, KRT10, KRT12, KRT13, KRT14, KRT15, KRT16, KRT17, KRT18, KRT19, KRT2, KRT20, KRT222, KRT23, KRT24, KRT25, KRT26,
KRT27, KRT28, KRT3, KRT31, KRT32, KRT33A, KRT33B, KRT34, KRT35, KRT36, KRT37, KRT38, KRT39, KRT4, KRT40, KRT5, KRT6A, KRT6B, KRT6C, KRT7, KRT71, KRT72, KRT73, KRT74, KRT75,
KRT76, KRT77, KRT78, KRT79, KRT8, KRT80, KRT81, KRT83, KRT84, KRT85, KRT86, KRT9, KRTCAP2, KRTCAP3, KSR1, KSR2, KTN1, KYAT3, L2HGDH, L3HYPDH, LACTB, LACTB2, LACTBL1, LAGE3, LAMA2,
LAMA3, LAMA4, LAMB1, LAMC1, LAMC3, LAMP1, LAMP2, LAMTOR1, LAMTOR2, LAMTOR3, LAMTOR4, LAMTOR5, LANCL1, LANCL2, LANCL3, LAP3, LARP1, LARS1, LASP1, LAT, LAT2, LATS1, LBP, LBR, LCK,
LCLAT1, LCMT1, LCN2, LCP1, LCP2, LCT, LDAH, LDHA, LDHAL6A, LDHAL6B, LDHB, LDHC, LDLRAP1, LEFTY1, LEMD2, LEPROT, LETM1, LGALS1, LGALS12, LGALS3, LGALS3BP, LGALS7, LGALS7B, LGALS8, LGALSL,
LGMN, LGR6, LHFPL2, LHFPL3, LHPP, LIMA1, LIMCH1, LIMD1, LIMD2, LIMS1, LIMS2, LIN7A, LIN7C, LINC02089, LIPA, LL0XNC01-19D8, LMAN1, LMAN2, LMBRD2, LMF2, LMNA, LMNB1, LMNB2, LNPEP, LNPK,
LOC101060440, LOC728763, LONP1, LOXL3, LPCAT1, LPCAT3, LPGAT1, LPIN3, LPL, LPP, LRBA, LRCH1, LRCH4, LRGUK, LRIG1, LRMDA, LRP1B, LRP2, LRP3, LRP4, LRP8, LRPPRC, LRRC23, LRRC32, LRRC40,
LRRC45, LRRC47, LRRC49, LRRC57, LRRC59, LRRC63, LRRC7, LRRC75A, LRRC8A, LRRC8D, LRRCC1, LRRD1, LRRFIP1, LRRFIP2, LRRIQ3, LRRK1, LRSAM1, LRTM3, LRWD1, LSM1, LSM12, LSM14B, LSM2, LSM3, LSM4,
LSM6, LSM7, LSP1, LSR, LSS, LST1, LTA4H, LTBP1, LTBP3, LTC4S, LTF, LTK, LUC7L3, LXN, LY6G5B, LY6G6D, LY6G6F, LY75-CD302, LYPLA1, LYPLA2, LYPLAL1, LYRM7, LYSMD2, LYSMD3, LYZ,
LZIC, LZTFL1, LZTR1, LZTS2, M6PR, MACF1, MACO1, MACROH2A2, MADD, MAEA, MAGEB18, MAGED1, MAGED2, MAGOH, MAGOHB, MAGT1, MAIP1, MAK, MAN1A1, MAN2A1, MAN2A2, MAN2B1, MAN2C1, MANBA, MANF,
MAOA, MAOB, MAP1A, MAP1B, MAP1S, MAP2K1, MAP2K2, MAP2K3, MAP2K4, MAP2K6, MAP3K1, MAP3K12, MAP3K13, MAP3K15, MAP3K3, MAP3K4, MAP3K5, MAP3K6, MAP3K7, MAP4, MAP4K2, MAP4K4, MAP4K5, MAP7D2, MAP7D3
